nicotine withdrawal syndrome
Homo sapiens, Rat Genome Database disease ontology annotations

This disorder is defined by signs and symptoms related to abrupt or gradual stoppage of nicotine (tobacco) use. The signs and symptoms include strong cravings, irritability, restlessness, insomnia, weight gain, and depression.

Identifier: DOID:9009367
Synonyms: NWS
Parent terms: is a withdrawal disorder
Evidence codes: ISO sequence orthology

Genes annotated directly (2):
- CRHBP (corticotropin releasing hormone binding protein): ISO PMID:25762751
- CRH (corticotropin releasing hormone): ISO PMID:25762751
